RPL7AP66 (Homo sapiens): relations recorded in curated interaction databases

RPL7AP66 interacts with TRIM25 (BioGRID) [PMID 29117863]; WASL (BioGRID) [PMID 21988832].